# hyperresponsive

Organism: Mus musculus
Source: Mouse Genome Informatics, Mammalian Phenotype annotations of single-gene genotypes

increased reaction to touch

Genes whose perturbation gives this phenotype (7):
- Gphn (gephyrin): Gphn<tm1Jrs>/Gphn<tm1Jrs> PMID:9812897
- Gabra1 (gamma-aminobutyric acid type A receptor subunit alpha 1): Gabra1<tm2Geh>/Gabra1<tm2Geh> PMID:15660664; Gabra1<tm2.1Geh>/Gabra1<+> PMID:15660664
- E2f4 (E2F transcription factor 4): E2f4<tm1Jrn>/E2f4<tm1Jrn> PMID:10983977
- Htt (huntingtin): Htt<tm1Hay>/Htt<+> PMID:7774020
- Gabrb3 (GABRB3, gamma-aminobutyric acid type A receptor subunit beta 3): Gabrb3<tm1Geh>/Gabrb3<tm1Geh> PMID:9108119
- Maoa (monoamine oxidase A): Maoa<Tg(H2-K1-Ifnb1)8Seif>/Y PMID:7792602; Maoa<Tg(H2-K1-Ifnb1)8Seif>/? PMID:7792602
- Slc25a12 (solute carrier family 25 (mitochondrial carrier, Aralar), member 12): Slc25a12<Gt(OST123999)Lex>/Slc25a12<Gt(OST123999)Lex> PMID:23216354

Identifier: MP:0001400
Parent terms: is a abnormal sensory capabilities/reflexes/nociception
